tRNA wobble adenosine to inosine editing
Candidozyma auris, Gene Ontology annotations

The process in which an adenosine at position 34 of a tRNA is post-transcriptionally converted to inosine. The wobble nucleoside of the tRNA sequence  (position 34) corresponds to the first position of the anticodon.

Identifier: GO:0002100
Parent terms: is a tRNA wobble base modification; is a adenosine to inosine editing
Aspect: biological process
Evidence codes: IEA electronic annotation

Genes annotated directly (1):
- B9J08_000898: acts upstream of or within, IEA
